Set: RNAi_-666_20953172
Species: Homo sapiens
Database: Harmonizome dataset ESCAPE Omics Signatures of Genes and Proteins for Stem Cells
Study: PMID:20953172
Set type: PubMedID
Association: gene-PubMedID associations by PubMedID of publication reporting gene signature
Measurement: association by data aggregation

Genes (152):
NXF1, LCE1E, ZNF43, MED13L, ADAMTS1, ZSCAN32, HES6, PSTPIP2, RRAS, CGGBP1, XRCC1, HIVEP3, MCRS1, SON, YY1, PHB2, TAF7, CDX2, CYBA, MR1, GJA8, ZNF138, AHCTF1, IGFBP6, MAP2K7,
NEUROD2, PDZD11, HEMK1, CPSF3, GPS1, TMEM14B, MED12, CAPN2, NRROS, SOX14, LIF, CREBL2, LARS1, RHOA, BICRA, ANXA4, PROP1, NUDT8, PXN, TCL1A, COPS4, SRSF3, ANKRD1, AGPS, EIF2B1,
PSMD2, HCFC1, KLK5, KIRREL2, E4F1, POU5F1, CHCHD10, MBOAT1, PCF11, SOAT2, SUV39H2, NFRKB, LUC7L3, MED14, ABTB1, POLH, EIF2S2, EP300, DDIT3, MED19, EIF2B3, TAF2, ZNF136, NUP107, COPS2,
APLP2, PRDM9, TRPA1, PRDM14, MMP15, NCBP1, FOXJ3, TRAIP, ANGPT4, SERPINB2, COL11A1, SAMD7, HNRNPU, TPM1, CRLF1, CDC42, DEFB126, INCA1, RBM17, MOCS1, NPEPL1, SFXN3, MVP, PLPPR2, ZIC4,
EIF2B4, PHB1, MALL, VWF, HELZ, ZFP64, ODF2, CDK12, TPR, TBC1D10A, TPD52L1, KDM4B, ZNF35, WDR82, EIF2B2, MBTD1, H1-10, ADA, SFPQ, FIG4, IBSP, ZFP36, RASEF, PLPP6, NRSN1,
MED24, TAFA1, SF3A3, ZSCAN10, GUSB, BDP1, SPI1, SBSPON, SF3A1, MMP24, ETF1, KIR3DL1, NANOG, SYNCRIP, CAMP, GLRB, ULK2, ENPP7, ATOH8, PPP2R3A, PITX1, FUBP1, FTSJ1, BCL6B, GSPT1,
FTL, EDF1
